GO term: dolichyl-phosphate beta-glucosyltransferase activity
Species: Canis lupus familiaris
Database: Gene Ontology annotations
Description: Catalysis of the reaction: UDP-glucose + dolichyl phosphate = UDP + dolichyl beta-D-glucosyl phosphate.
Identifier: GO:0004581
Parent terms: is a UDP-glucosyltransferase activity
Aspect: molecular function
Evidence codes: IBA biological aspect of ancestor; IEA electronic annotation

Genes annotated directly (1):
- ALG5 (ALG5 dolichyl-phosphate beta-glucosyltransferase): enables, IEA; IBA
